protein catabolic process in the vacuole
Homo sapiens, Harmonizome dataset GO Biological Process Annotations 2023

The chemical reactions and pathways resulting in the breakdown of a protein in the vacuole, usually by the action of vacuolar proteases. (Gene Ontology, GO_0007039)

Link: http://amigo.geneontology.org/amigo/term/GO_0007039
Set type: biological process
Association: gene-biological process associations from curated gene annotations
Measurement: association by literature curation

Genes (7):
VMA22, LAMP2, CLN3, TCIRG1, VPS13A, CPA2, VMA12
